Therapeutic Target Database, successful target

Drugs by highest clinical status
Approved: Prolixin decanoate (modulator); Fluphenazine (modulator); Naratriptan (agonist); Eletriptan (modulator); Frovatriptan (modulator); Zolmitriptan (modulator); Metergolin (antagonist)
Phase 3: Eltoprazine (agonist)
Phase 2: NXN-188 (modulator)
Phase 1: [N-methyl-3H(3)]AZ-10419369 (antagonist)
Discontinued in Phase 3: Alniditan (agonist)
Discontinued in Phase 2: Elzasonan hydrochloride (modulator); IS-159 (modulator)
Preclinical: Donitriptan (modulator)
Terminated: F-12682 (antagonist); AZD-1134 (antagonist); CGS-12066B (modulator); Anpirtoline (modulator); L-775606 (inhibitor); GR-127935 (modulator); VR-147 (modulator)
Investigative: GR55562 (antagonist); SB 224289 (antagonist); CP-94,253 (agonist); [11C]AZ10419369 (agonist); SB236057 (antagonist); [3H]sumatriptan (agonist); 5-Ethyl-3-(2-pyrrolidin-1-yl-ethyl)-1H-indole (inhibitor); 2-(5-Thiophen-2-yl-1H-indol-3-yl)-ethylamine (inhibitor); [2-(5-Ethyl-1H-indol-3-yl)-ethyl]-dimethyl-amine (inhibitor); 5-amino-3-(N-methylpiperidin-4-yl)-1H-indole (inhibitor); [3H]GR 125,743 (antagonist); [3H]eletriptan (agonist); 2-(5-Nonyloxy-1H-indol-3-yl)-ethylamine (agonist); [125I]GTI (agonist); (R)-flurocarazolol (antagonist); 5-Isopropyl-3-(2-pyrrolidin-1-yl-ethyl)-1H-indole (inhibitor); L-747201 (inhibitor); (S)-flurocarazolol (antagonist); lysergol (agonist); L-772,405 (agonist); SB 714786 (antagonist); 5-OH-DPAT (antagonist); 7-methoxy-1-naphthylpiperazine (agonist); [3H]8-OH-DPAT (agonist); 1-(7-Methoxy-naphthalen-2-yl)-piperazine (inhibitor); SB 272183 (antagonist); SB 649915 (antagonist); dipropyl-5-CT (agonist); 1-Naphthalen-2-yl-piperazine (inhibitor); SB 216641 (agonist); 9-OH-risperidone (antagonist); WAY-466 (inhibitor); 1-(3-(pentafluorosulfanyl)phenyl)propan-2-amine (inhibitor); 2-methyl-5-HT (agonist); 1-naphthylpiperazine (agonist); BRL-15572 (agonist); 5-CT (agonist); TFMPP (agonist); SEROTONIN (inhibitor); A-987306 (inhibitor); (+/-)-nantenine (inhibitor)

Function: Functions as a receptor for ergot alkaloid derivatives, various anxiolytic and antidepressant drugs and other psychoactive substances, such as lysergic acid diethylamide (LSD). Ligand binding causes a conformation change that triggers signaling via guanine nucleotide-binding proteins (G proteins) and modulates the activity of down-stream effectors, such as adenylate cyclase. Signaling inhibits adenylate cyclase activity. Arrestin family members inhibit signaling via G proteins and mediate activation of alternative signaling pathways. Regulates the release of 5-hydroxytryptamine, dopamine and acetylcholine in the brain, and thereby affects neural activity, nociceptive processing, pain perception, mood and behavior. Besides, plays a role in vasoconstriction of cerebral arteries. G-protein coupled receptor for 5-hydroxytryptamine (serotonin).
Class: GPCR rhodopsin
Synonyms: Serotonin receptor 1B; Serotonin 1D beta receptor; S12; HTR1DB; 5-hydroxytryptamine receptor 1B; 5-HT1B receptor; 5-HT1B; 5-HT-1D-beta; 5-HT-1B
Gene: HTR1B
Target: 5-HT 1B receptor (HTR1B)
